Organism: Homo sapiens
Source: Harmonizome dataset Allen Brain Atlas Adult Human Brain Tissue Gene Expression Profiles
Set type: tissue
Association: gene-tissue associations by differential expression of gene across tissues
Measurement: gene expression by microarray

High expression (1487):
LOC100132304, WNT5A, CPE, QSOX1, ARHGEF17, TG, SHANK3, RAB8B, FZD1, RBM15B, LINC01547, OSR1, DPYSL4, BHMT, OPCML, UNC13C, CHERP, KREMEN2, USB1, LPCAT1, ZNF208, PTPRE, EPHA6, CENPO, LINC00552,
LRP8, LSM12, ZNF428, SHISA6, CYSRT1, CTRB2, TMEM150C, KCNQ2, POM121B, B3GAT2, CIB2, FJX1, RNF10, HYCC1, MRPS27, AHRR, GALNT17, DLG2, EPHA4, GRM7, ASCL1, APC, TBC1D24, AGPAT1, PPARD,
ZNF676, TRPS1, BRINP1, UXS1, SNHG20, CELSR2, FAHD1, TENM4, DEAF1, COL4A1, ROCK2, EFCC1, KMT5A, LMBR1, PARP8, ZNF469, ACVR1, LATS2, EIF3CL, ARHGAP35, RRP7A, TMEM8B, CNTN1, SIN3B, KAZALD1,
PRKAG2, CPNE6, FOXD4L4, EXOC7, TSLIG3A, ZNF436, SDK1, RNPS1P1, ITM2B, SLC25A22, CHST11, B3GALT6, OLA1, XYLT1, SAYSD1, NRP1, YBX2, DNAJC5, NEURL1B, NDUFAF7, NAV3, TRHDE, IGF1, MAP2K4, CLEC18B,
NNMT, TSPAN18, MORC1, CCNC, PYCR3, GRIA1, BIRC3, NT5DC3, GRIA3, LEMD3, KIT, MAN1B1-DT, DCC, EPS15, ARFGEF2, LMO2, ACVR1C, ASNS, BTBD9, HMGCR, NOCT, CACNA1I, CDK14, LOC441666, NRIP3,
ARHGEF6, TGFB1I1, BCAS4, SYNJ1, YWHAB, NFKBIZ, NCOR2, PPP2CB, KCNG3, NAV1, SULF2, HDGFL2, PTPN14, PPFIBP1, ABHD12, CPNE2, GPATCH2L, RSPO3, AFF2, NR4A3, MAP4K3, USP12, MINK1, ABI1, RAD23B,
AAK1, TIPE3, FOXK2, DCTN5, WNK4, PRKCA, EMX2OS, SEMA5B, DENND10, GATAD2A, RECK, PTGS1, B3GALT1, FREM2, CARM1, CACNG8, FAM149A, MTCL3, PPP2R5C, PRDM8, STUM, FBLN5, SIPA1L3, PELI1, GREM2,
RASL11A, NLGN1, TOMM34, SYN1, SMPD3, KRTAP4-8, RAP2B, SGIP1, BCL9, ANKRD42, ATXN10, PTPRA, GALNT18, ITPK1, ATP2C2, NAPA, RASL10B, NOS1AP, POMT1, PFN2, MAPK8IP1, VPS13A, SCN3B, BSN, AVPR1A,
LDOC1, MYLK4, GEMIN8P4, MAZ, PCDH20, PPP6R1, PRKCE, PDGFB, PPM1E, MBNL1, ARF1, VTI1A, PRKCG, MIPEP, IQCJ, MRPS17, HUNK, LETM1, EPN2, PRKCI, PIP5K1A, SEMA6B, PTPRG, ANO5, FAM241A,
FAM53C, RAD18, DCLK2, NRP2, ING5, MTMR1, CYB5B, CD177, MLLT3, MGC45800, TMT1B, PKP2, DPY19L3, ALPK1, TTC3, SNX13, LEPROTL1, LRP12, BBLN, ZNF354A, APLF, SLC66A2, SKA3, SLC16A2, TEAD1,
DDI2, SNAP91, CNIH2, TADA3, CSNK1G1, RBBP4P1, C1orf52, ERLIN1, PNO1, DMRTA1, C19orf12, NETO1, NHSL1, GAS2L3, PTPRS, DOCK4, NALF1, SSX2B, FGFR1OP2, KLHL2, SEH1L, ZNF71, B3GAT1, BTNL9, MEAK7,
ITGA4, SUSD4, SLC24A3, YWHAZ, FLJ23867, TOR1A, EXD2, CNTNAP1, B3GALT5-AS1, STX6, ZNF518B, MED12L, TTL, NPTXR, MTA3, PLEKHA2, SYN2, COQ2, UBE2E2, ZWINT, GALNT2, PCDH8, CFL1, FABP3, HS6ST3,
CHMP1A, STRN4, ACTB, CHRNA1, NCLN, EFR3B, MATR3, FBXO21, DR1, UBE2D1, HHIP-AS1, PLXNA4, SH3RF3, TTC5, VPS50, SLITRK3, ASB18, WDR26, NFE2L1, CTBP1, NECTIN3, NPTX1, NCKAP1, NLGN3, WASF1,
VAMP2, NR3C2, LONRF1, DCDC1, ARHGAP28, NAP1L2, NKIRAS1, TENM3, PREPL, ADRA2A, GDI1, TM7SF2, DUSP4, ARL17B, ADCY9, RELB, FKBP1A, ZDHHC14, RNF182, CCDC43, TSPAN16, MMP17, IL27RA, EXOC4, CLSTN2,
STRADB, AGAP2, RAPGEFL1, SREBF2, TMEM201, GRPR, EPS15L1, CCNY, SLC4A7, CLINT1, SLC17A7, FOCAD, RNPS1, LSAMP, SEPTIN3, USP32P1, ARL15, RNASEH1, NCAN, PAPOLG, AP3S1, CAMK2B, MFSD12, HUWE1, NCAM1-AS1,
NOLC1, FYN, DOCK9, PLPPR2, TMEM63B, PEAK1, TBPL1, AKIRIN2, FAM78A, KCNN2, SOCS2, LIMD2, LRRN2, RAB12, PLPPR4, LINC-PINT, CNOT12, CABYR, GPATCH11, ZNF440, NMNAT3, SMIM10L2A, GVINP1, AFF3, DNAJC6,
FAM204A, ACTR8, PLXNA3, REP15, ANKRD11, PTPN1, QPCTL, ATP6V1H, OGFRL1, CPNE4, ACSL4, ARHGAP39, SMIM10L2B, MPPED2, SCHIP1, AMPH, ZFYVE27, HPCA, ITGA9, HOMER2, DGCR2, BRD2, VSTM2L, GPATCH2, EHBP1,
SYNGAP1, CAPZB, PGBD5, NOVA2, ARL6, ARRB2, PHF14, STIM2, PTPRO, SNAP25, USP10, E2F3, CRMP1, PPP1R10, GRIK5, CCDC169, B4GALNT1, TBC1D13, PTGR1, KCNA3, CEMIP2, PABPC4, CPT1C, LARP1, FURIN,
ST3GAL2, WDR7, RGMB, LPAR4, RARRES1, KYAT3, RALGPS2, VWA7, SH3RF1, MED15, BMP7, KCNMB2, ADGRA2, PSPC1, LIPG, WDR1, C8orf48, USP14, AK5, RNF11, AHDC1, JPH3, SYT11, DYRK2, DRC9,
PDK3, TAFA5, RTN4RL2, YWHAH, NF2, MAFG, PDE4D, AREL1, PTK2, FAM174B, ZNF101, SPC25, MMD, TMEM181, PANK2, TADA2B, LINC03124, FMNL1, CLMB, GINS2, ARGLU1, SLC3A1, KIAA0930, RIMBP2, MYH9,
CELSR3, RBM11, EIF4E3, PCSK7, NECTIN1, TRAF3, NSF, CELF3, BIRC2, TLE3, CHST1, ZNF18, CASP9, NIN, LMAN2, SLC4A8, LINC01554, TTYH3, CUL5, SLC25A16, ADD2, RASGRF1, CDH9, ACTR3, FAM194C,
ZNF189, RNF126, AGK, HOXB7, SV2B, TRIM2, ALDH18A1, ATAD1, EPHA7, KLF3-AS1, FGF13, LINC00158, SHANK2, DPP6, GRK3, SRD5A1, UBAP2L, BMP3, SEL1L2, SENP5, NKD2, WASL, SLC9A2, NAPB, ARL8B,
SUB1, CCDC28A, KIF3C, KHSRP, DNAL1, SLC35E2B, CYFIP2, CELF4, ZNRF4, WIPF3, GPD2, TAB3, ARHGEF3, LOC642852, NEUROD6, CNKSR2, MYCNOS, ANKRD33B, MR1, KIAA1191, TMSB4XP8, LYNX1, ZNF764, WBP2, SLC43A2,
L1CAM, PCDHA3, IL1RAP, PCDH1, WWC1, HMGCS1, IL34, SCN8A, ANTXR2, MTMR12, C1QBP, EXT1, ST6GALNAC5, TEX2, TTPAL, APBA1, KCNN1, KSR1, SMAP1, IGF2R, HTR3A, LY6E, GABRB3, OR2A14, PORCN,
CEP83, UROS, BABAM2, DMD, HOPX, CDC42BPB, TPRG1L, LINC02693, RTF1, GRIA2, OR51A7, ARHGDIA, CXCL6, PHLPP2, LOC391722, TRPC2, YWHAEP5, RFC5, LMBRD2, ZBTB2, SLC49A4, NETO2, SCML2, CDK5R1, MIR663AHG,
TTC39C, SPOCK1, MAPK8IP3, PPP4R4, PALMD, ADH4, ZNF728, RPGRIP1L, CARMIL2, SLC47A1, KLF12, RNF157, HRH4, TMA16, RYR2, SRSF5, CWF19L1, HTR7, SDCBP, GRIPAP1, NPTN, TRIM69, BBS5, DDX10P2, ZNF311,
DOCK10, TSC22D1, TNFRSF10B, ATG12, SEMA3E, RAB3C, SLC67A2, CASD1, SLC35G3, PCDHGC5, GPR155, ZC3H12D, MOB1B, INTS1, AP2B1, ATP6V0E2-AS1, CNOT4, TRPC4, LUC7L, DSCAM, FAM151B, HDLBP, BASP1, SAP30BP, PRMT3,
ZBTB20, PRSS12, CACNA1E, KCNJ6, NOP56, VPS37B, PVT1, WNT10A, PPP1R11, HMGXB3, SERPINE1, HEY1, ICE1, SLC25A23, TESC, ACTR2, NEXMIF, FBXL18, IRF2BPL, RAB40AL, POMZP3, ZNF608, ATL1, TRAF7, KPNA3,
PIK3R2, SFMBT2, LAMTOR3, SORT1, DMXL2, CSNK1G2, ECD, RND3, VPS36, PUS7, EPHB2, ANAPC1P1, PCSK5, MED19, GOLGA8O, NUDT3, TOP1P2, XYLT2, PALS2, GLRX, FAM182B, UBALD2, SMCO4, ZNF229, CFAP92,
FHL1, RYR3, CMIP, SSRP1, MOB3A, RASSF5, CADM2, VASH2, ARSB, DLG5, LINC00471, TPD52, AJAP1, STC2, ERGIC1, C2CD2L, LOC652276, CNR1, ZNF510, BRSK1, CDC40, LYRM2, TCERG1, CADPS, MIR22HG,
GPR17, PIM2, PCLO, NAMPT, TNNI3, YWHAE, MRPL42P5, GUF1, ITIH6, ZNF778, TAF5L, TNR, SOFU1, LRRC27, DMRTA2, NBL1, SLC6A10PB, LOC100288560, ANK2, ATP6V0A1, RBFOX1, AGPAT3, ADAMTS1, TRIO, CEACAM21,
EXOC6, EFNB1, LRRC2, KCNAB1, DDX49, KDELR1, FAM25C, GAN, C19orf44, GDAP1, MARK1, CRLS1, CBX6, PANK3, FAR2, RNFT2, MAD1L1, LRRTM1, IL18R1, HYOU1, MICB, TMEM250, SPOUT1, PPP1R13B, RPTOR,
NKAIN3, OR4A15, EFNB3, ZNF883, YIPF4, CCL17, LMTK3, FYTTD1, SACK1H, CDH11, IRS2, SEC61B, TRAIP, ZNF286A, CORO1C, DCAF5, PCDHB6, OLFML2B, ZFAND3, UBE2W, FAM161B, ZNRF3, MAN1A1, NELL2, SLC9A6,
PRRC2B, RAB6C, ATP6V1E1, ENO4, MTOR, KLK4, RAB39A, RFK, QTMAN, MCOLN3, TOMM20L, NAALADL2, CCAR2, MIR137HG, RHBDD2, ALDH3A2, TANC1, PRCC, CCDC32, KRTAP22-1, OR10A4, LPAR3, DGKZ, ATP1A3, LAIR2,
TMEM158, THY1, B4GALNT3, GPRC5D, ZNF837, SNAPC3, ZAN, DENND1A, KCTD6, APOOL, NUMBL, RNF25, ST8SIA3, ST6GALNAC6, FBXO34, KNDC1, OVCH1, LHFPL2, LOC645166, YTHDF3, TOP1MT, DBN1, GRIK4, UBLCP1, PSD,
KLK15, ZNF69, MAPK1, ADRA1D, BEX3, HEATR5B, RBBP5, YWHAG, SPRY1, METTL1, DLG4, MPV17L2, ZMAT3, KRTAP20-3, LINC00319, SEC23IP, ARPC5, ATP6AP2, MRC1, ANGPT4, MGAT4C, CARTPT, TSGA10, CIBAR1P2, WDR5,
PPM1F, SGPP1, LINC01590, CERS5, DBT, DYNLRB1, NPNT, CCBE1, TP53RK, ENY2, UHMK1, TRAF5, RAPGEF4, HIGD2B, DGKQ, LOC100129361, MEX3B, SLC6A10P, SYT3, SLC22A12, ZBTB45, LGI1, CPLX2, GUCY2GP, PMS2P5,
FEZF2, MAPRE3, TOR1AIP2, M6PR, ELAVL1, MAP3K10, SOCS7, HEXA-AS1, TMEM43, MYO3A, CHM, TBC1D14, AP1G1, TSNAX, BHLHE22, TNFSF14, NOL9, CHMP7, PDHA1, TRPM5, KCNG2, APTX, GPR45, IL17RD, B4GALT6,
ADGRL1, BZW1, GPALPP1, ZNF19, ZMYM3, NSMF, KCNIP2, SSC4D, DEFB124, PLK2, FAM25A, METTL15, CSNK2A1, SCAF1, TRPC1, PDS5B, CLSPN, TACC3, FOXJ3, CALM2, KDM1B, TBC1D30, RGPD4, FKBP5, LCN1,
DTX3, FAM107A, NRN1, LRRC4B, MAP3K5, DNAH12, NDFIP1, FASTK, ZNF324B, UTP4, PSTPIP1, FNIP2, CDH2, KRTAP19-5, NRG3, CLIP3, CAMSAP2, SCAF4, PLAA, PACRGL, HHIPL1, SNX12, HOXD8, SLC60A2, KDM2A,
NCCRP1, CDK17, MTMR9, ARHGEF4, SLC1A1, IDO1, DLGAP4, LIMS2, CSRNP3, MPP2, UBE2B, ENOX2, HSPH1, E2F5, TDRD9, TAP2, PIERCE1, MARK2, RAPH1, ACTR3B, CLPTM1L, PLPPR5, CHD3, PCDHB2, ZKSCAN3,
FOXD4L3, PRR14L, DAP, RFX1, KCNQ5, KCNT2, CDC50A, KCTD13, SLC6A17, PARS2, RFT1, WDR47, MIR1915HG, REXO1, PRRG3, GNAQ, SOHLH2, TMEM45A, ABCC1, CHPF, HERC4, ANKMY2, TBX5, CRPPA, LARGE1,
S100A5, ATOSB, VSTM1, USF3, ANKRD20A3P, HSPBAP1, HAUS2, NCALD, BIRC7, CENPU, CHCHD6, DSC2, INPP1, DLG3, GRAMD4, RASGEF1A, AGAP3, ATP6V1D, NF1, PNPLA1, NOP14-AS1, NCAM2, DIAPH2, VEZT, SLC10A1,
FAM171A1, CTNND2, CORO2B, TENM2, TRNT1, USP6, NSUN2, ZDHHC19, BLTP3B, TPP2, OAS3, CHAC2, PGBDF, ANKRD20A9P, NPY2R, TBC1D22A-AS1, NTRK3, RNF185, CDKN2A-AS1, NSG2, TOP1P1, JAKMIP1, ELAVL2, KIAA0319, SPPL3,
VCF1, PJA2, YTHDC2, TFR2, STK40, SEMA5A, ERC2, PCNX1, NUP93, PPFIA3, NOP58, IGFBP5, SNPH, NLGN2, GNAZ, FAM193B, EID3, FAM86C1P, PALLD, XPO6, NFXL1, CXADRP3, NUS1, HNRNPH2, AOC3,
KCNK6, NEK10, NEUROG2, RESP18, THOC6, PNMA8A, ALDH5A1, SNTG1, PTPRN, ARC, DRG2, SHOX, DCSTAMP, SCOC, NABP1, TMPPE, NCR1, FSCB, COL4A2, MRPS6, AP1AR, RAB11FIP2, GMCL2, EIF3C, SERGEF,
ATP2B3, GOLGA8EP, CSNK1D, EIF4G3, GALNT16, LOC100130331, PARP11, OLFML1, RUBCNL, MRPL49, LOC729603, PTPA, JAG1, CATSPER4, NUDT18, KBTBD6, ABI3BP, PCDHB3, AASDHPPT, PXDN, LOC100288929, IMPA1, ITFG1, MASP1, RAB3A,
CNTNAP3, CNRIP1, EIF3B, PAPSS1, POLR2L, PTPRN2, DYRK3, P4HA2, OR10A5, GNG2, EIF3M, CAAP1, XRCC5, TXLNA, AAGAB, ANKRD20A8P, AK4, MAGEA6, WNT2, ACTR3BP2, CERS1, EPHX1, SEPHS2, LINC00632, ARMH1,
JMY, LTV1, ABHD17C, TMED10P1, RIN2, SHISA7, GIT1, WDR77, KRTAP17-1, USH1C, PPP2R5D, GOPC, EPHA5, ZMYND11, UTP20, UBXN2B, ASTN1, SERAC1, LYRM9, RAB7A, ATP6V1B2, CPSF7, WBP1L, PRKACA, MARK4,
TEX15, FARSB, EBP, C16orf78, PACS1, NACC1, NLGN4X, ZNF516, RASA1, LRP11, CEP19, GTF2H1, LRFN5, PDZD4, SCAMP1, DAPK1, FAM9B, ERICH3, TMEM254, CD99P1, TRAPPC10, WARS1, NUCKS1, DDX6, EIF3H,
AP2A1, OR2T6, CACNB1, RAB3D, ZNF577, BAIAP2, VXN, LIN7A, AFDN, ZNF592, CDK5RAP2, YWHAH-AS1, STRN3, XKR4, STXBP5, ARID1A, PARVA, PRMT2IP, CACNA2D3, SELENON, NAT16, ERC1, A2ML1, RFPL3S, CFAP210,
CHST9, FAM181A, ELL2, TAFA2, KL, LINC00654, UBE4B, ZFAND6, SSUH2, MLEC, SSTR4, NPRL3, FAM20B, MISO1, CLCC1, TACSTD2, MUC1, APOL6, IQCH, NUDT21, BRAF, SLIT1, KRT15, LRRC10B, PGPEP1,
MSH3, FUBP3, NDUFAF6, ZNF75A, KIAA1549, CELF2, ALG12, PEDS1-UBE2V1, C6orf62, ORC5, ELOVL4, CNIH3, CXADR, FAM86C2P, VMA21, PRICKLE2, IGFBP3, SIDT2, PUM1, PRKN, DCDC2B, IGF2BP3, KCNK5, BMP8A, BBS7,
SLC30A5, BCKDHB, KSR2, CHST12, MNT, DMRTC1, CFAP107, ARID4A, TAC1, CDC45, LGALS8, SPRED1, GRIP1, VASH1, HTR4, RAB2A, TJP3, GSR, CLASP1, TBC1D5, OR13H1, POMK, SLC1A2, CTPS1, NORAD,
EFR3A, HTR7P1, LRRC15, SQOR, WDHD1, HEATR1, ATP8A1, OR10G8, TAC4, NEGR1, CDH4, PMM2, AVL9, FLACC1, GRIN2B, CAPRIN1, RHEB, CDC42SE2, ZDHHC24, NCOA2, GTF2E1, PPP3CB, ZNF66, SIRAL1, GLO1,
RIMS1, PTX3, IDH3A, INCA1, ZC3H14, ATG16L1, IL23A, SUDS3, UBE2O, ZNF548, KPNA2, LHX2, CDK15, SAXO4, CASK, RPUSD1, C3AR1, IRX5, VCP, PIK3AP1, FIGNL1, LOC100132249, APP, MIPOL1, CALHM2,
MLF1, CCND3, CAMK1, NEDD4, SLC34A2, DUSP19, MPZ, SLC2A3, ARHGAP44, CTSH, TMEM106B, SNX2, ATP2A2, BOC, ARHGAP26, ALX1, SHC1, PLCG2, KRT85, ZMYM4, AIRIM, TRIM15, SCYL2, ELAPOR1, DYTN,
SAP130, LINGO1, MBL1P, MYADM, FTMT, SH3PXD2B, LRPAP1, TMTC3, TMEM215, EGR3, SHMT2, NCDN, SPHK2, TTLL10, CBFA2T2, NME7, CABP7, LRRC72, IGSF9, PCDHB5, LOC400553, PCDHB4, GLOD4, MED8, HOXB6,
PKIA, THSD7A, NEUROD2, MAPRE2, SLC51B, ROPN1L, TEKT5, MIS18BP1, NPY6RP, KCTD12, MAMLD1, ZNF346, PSRC1, RPP30, CDK16, ERCC8, LYVE1, TMTC1, GNAO1, SREK1, SLC28A1, UNC5C, KLHL5, LOC100128816, ROBO1,
AKAP13, MTCH2, TAOK2, OR2T27, KCNB2, PABPC5, SYNPO, RUVBL1, SIGLEC15, TLE1, HCG9, SSR4P1

Low expression (136):
- MRPL48 (mitochondrial ribosomal protein L48)
- EIF3G (eukaryotic translation initiation factor 3 subunit G)
- TYW3 (tRNA-yW synthesizing protein 3 homolog)
- RPA3 (replication protein A3)
- IGSF3 (immunoglobulin superfamily member 3)
- GSTO1 (glutathione S-transferase omega 1)
- PPIEL (peptidylprolyl isomerase E like (pseudogene))
- RPL8 (ribosomal protein L8)
- NDUFS6 (NADH:ubiquinone oxidoreductase subunit S6)
- ZNF529 (zinc finger protein 529)
- MRPS9 (mitochondrial ribosomal protein S9)
- MFF (mitochondrial fission factor)
- IFTAP (intraflagellar transport associated protein)
- CHMP2A (charged multivesicular body protein 2A)
- BRD7 (bromodomain containing 7)
- PLEKHA1 (pleckstrin homology domain containing A1)
- TRMO (tRNA methyltransferase O)
- MRPL33 (mitochondrial ribosomal protein L33)
- H4C14 (H4 clustered histone 14)
- SRRM1 (serine and arginine repetitive matrix 1)
- MRPL54 (mitochondrial ribosomal protein L54)
- RPF1 (ribosome production factor 1 homolog)
- LONP1 (lon peptidase 1, mitochondrial)
- RPL22L1 (ribosomal protein L22 like 1)
- SPART (spartin)
- ATG3 (autophagy related 3)
- DRAM2 (DNA damage regulated autophagy modulator 2)
- TMEM74B (transmembrane protein 74B)
- BRIX1 (biogenesis of ribosomes BRX1)
- EPB41 (erythrocyte membrane protein band 4.1)
- RPL10L (ribosomal protein L10 like)
- RAP1A (RAP1A, member of RAS oncogene family)
- ZNF550 (zinc finger protein 550)
- ATP5MC2 (ATP synthase membrane subunit c locus 2)
- MRPL46 (mitochondrial ribosomal protein L46)
- SLC25A27 (solute carrier family 25 member 27)
- CSNK2B (casein kinase 2 beta)
- HINT2 (histidine triad nucleotide binding protein 2)
- PLA2G4C (phospholipase A2 group IVC)
- NOAZFP (nucleolar atypical zinc finger)
- RABGGTB (Rab geranylgeranyltransferase subunit beta)
- POLE3 (DNA polymerase epsilon 3, accessory subunit)
- RPL23AP7 (ribosomal protein L23a pseudogene 7)
- IBTK (inhibitor of Bruton tyrosine kinase)
- RPL5 (ribosomal protein L5)
- TMEM59 (transmembrane protein 59)
- MRPL9 (mitochondrial ribosomal protein L9)
- NDUFB7 (NADH:ubiquinone oxidoreductase subunit B7)
- C12orf57 (chromosome 12 open reading frame 57)
- ZFAS1 (ZNFX1 antisense RNA 1)
- RPL10P1 (ribosomal protein L10 pseudogene 1)
- KLHL32 (kelch like family member 32)
- PCNP (PEST proteolytic signal containing nuclear protein)
- OFD1 (OFD1 centriole and centriolar satellite protein)
- TCEAL3 (transcription elongation factor A like 3)
- IGFBP6 (insulin like growth factor binding protein 6)
- C17orf75 (chromosome 17 open reading frame 75)
- GKAP1 (G kinase anchoring protein 1)
- SNRPG (small nuclear ribonucleoprotein polypeptide G)
- NOL7 (nucleolar protein 7)
- RPL23 (ribosomal protein L23)
- PUDP (pseudouridine 5'-phosphatase)
- NDUFC1 (NADH:ubiquinone oxidoreductase subunit C1)
- PPIE (peptidylprolyl isomerase E)
- LOC440311
- AIP (AHR interacting HSP90 co-chaperone)
- CTBS (chitobiase)
- SF3B5 (splicing factor 3b subunit 5)
- PNRC1 (proline rich nuclear receptor coactivator 1)
- RPS25 (ribosomal protein S25)
- EIF1 (eukaryotic translation initiation factor 1)
- CSRP2 (cysteine and glycine rich protein 2)
- CNIH4 (cornichon family member 4)
- UNC50 (unc-50 inner nuclear membrane RNA binding protein)
- DXO (decapping exoribonuclease)
- EIF3L (eukaryotic translation initiation factor 3 subunit L)
- MRPL27 (mitochondrial ribosomal protein L27)
- ZDHHC2 (zDHHC palmitoyltransferase 2)
- CDYL (chromodomain Y like)
- STARD10 (StAR related lipid transfer domain containing 10)
- UBXN1 (UBX domain protein 1)
- RRM1 (ribonucleotide reductase catalytic subunit M1)
- SIK2 (salt inducible kinase 2)
- USP16 (ubiquitin specific peptidase 16)
- MRPS28 (mitochondrial ribosomal protein S28)
- SERF1A (small EDRK-rich factor 1A)
- TMEM14B (transmembrane protein 14B)
- RABEPK (Rab9 effector protein with kelch motifs)
- SNRPEP4 (SNRPE pseudogene 4)
- GRHPR (glyoxylate and hydroxypyruvate reductase)
- RBIS (ribosomal biogenesis factor)
- RPS13 (ribosomal protein S13)
- PHF3 (PHD finger protein 3)
- RSRC1 (arginine and serine rich coiled-coil 1)
- PCP4 (Purkinje cell protein 4)
- CITED4 (Cbp/p300 interacting transactivator with ED-rich tail 4)
- IFT25 (intraflagellar transport 25)
- MICU2 (mitochondrial calcium uptake 2)
- DNLZ (DNL-type zinc finger)
- NOSIP (nitric oxide synthase interacting protein)
- KLHDC2 (kelch domain containing 2)
- HNRNPH3 (heterogeneous nuclear ribonucleoprotein H3)
- SAT2 (spermidine/spermine N1-acetyltransferase family member 2)
- RTRAF (RNA transcription, translation and transport factor)
- BCKDHA (branched chain keto acid dehydrogenase E1 subunit alpha)
- UXT (ubiquitously expressed prefoldin like chaperone)
- EVI5 (ecotropic viral integration site 5)
- CHTOP (chromatin target of PRMT1)
- RPL11 (ribosomal protein L11)
- NEMF (nuclear export mediator factor)
- RPL10 (ribosomal protein L10)
- LDLRAD4 (low density lipoprotein receptor class A domain containing 4)
- UFSP2 (UFM1 specific peptidase 2)
- NDUFA13 (NADH:ubiquinone oxidoreductase subunit A13)
- AATF (apoptosis antagonizing transcription factor)
- ST13P4 (ST13, Hsp70 interacting protein pseudogene 4)
- DMTF1 (cyclin D binding myb like transcription factor 1)
- PET100 (PET100 cytochrome c oxidase chaperone)
- PIGK (phosphatidylinositol glycan anchor biosynthesis class K)
- MRPL53 (mitochondrial ribosomal protein L53)
- CGRRF1 (cell growth regulator with ring finger domain 1)
- FAHD2A (fumarylacetoacetate hydrolase domain containing 2A)
- NUDT2 (nudix hydrolase 2)
- HYPK (huntingtin interacting protein K)
- MSH6 (mutS homolog 6)
- MRAP2 (melanocortin 2 receptor accessory protein 2)
- NDUFB9 (NADH:ubiquinone oxidoreductase subunit B9)
- LOC124685
- KLHDC9 (kelch domain containing 9)
- MYC (MYC proto-oncogene, bHLH transcription factor)
- NOP53 (NOP53 ribosome biogenesis factor)
- COX14 (cytochrome c oxidase assembly factor COX14)
- USP13 (ubiquitin specific peptidase 13)
- DHRS7 (dehydrogenase/reductase 7)
- GSDME (gasdermin E)
- PRDX5 (peroxiredoxin 5)

Gene list: CA4 field, left
